Organism: Homo sapiens
Source: Human Reference Atlas ASCT+B tables
Organ: ureter

Gene markers (3):
- DPT (dermatopontin)
- DCN (decorin)
- C7 (complement C7)

Cell type: DPT+ fibroblast cell of ureter, ureter
Located in: lamina propria of ureter
